UC-5 iModulon
Escherichia coli K-12 MG1655, iModulonDB, dataset precise1k

Function: Unknown
Category: Uncharacterized
Method: independent component analysis of an RNA expression compendium
Expression variance explained: 0.19%

Member genes:
- mog (b0009): molybdopterin adenylyltransferase [Nucleotide transport and metabolism]
- opgE (b0815): phosphoethanolamine transferase [Function unknown]
- gfcA (b0987): threonine-rich inner membrane protein GfcA
- pdeR (b1285): cyclic di-GMP phosphodiesterase PdeR [Signal transduction mechanisms]
- ruvA (b1861): Holliday junction branch migration complex subunit RuvA [Replication, recombination and repair]
- yohD (b2136): DedA family protein YohD [Function unknown]
- hydN (b2713): putative electron transport protein HydN [Energy production and conversion]
- ascF (b2715): beta-glucoside specific PTS enzyme IIBC component [Carbohydrate transport and metabolism]
- ascB (b2716): 6-phospho-beta-glucosidase AscB [Carbohydrate transport and metabolism]
- ugpB (b3453): sn-glycerol 3-phosphate ABC transporter periplasmic binding protein [Inorganic ion transport and metabolism]
- waaH (b3615): UDP-glucuronate:LPS(HepIII) glycosyltransferase [Function unknown]
- rho (b3783): transcription termination factor Rho [Transcription]
- ytfL (b4218): putative inner membrane protein [Inorganic ion transport and metabolism]
- mcrC (b4345): 5-methylcytosine-specific restriction enzyme subunit McrC [Defense mechanisms]
- icdC (b4519): protein IcdC [Energy production and conversion]
